GO term: negative regulation of RIG-I signaling pathway
Species: Bos taurus
Database: Gene Ontology annotations
Description: Any process that stops, prevents, or reduces the frequency, rate or extent of the RIG-I signaling pathway.
Identifier: GO:0039536
Synonyms: negative regulation of DDX58 signaling pathway; negative regulation of retinoic acid inducible gene I signaling pathway; negative regulation of RIG-I signalling pathway
Parent terms: is a negative regulation of cytoplasmic pattern recognition receptor signaling pathway; is a regulation of RIG-I signaling pathway
Regulates: negatively regulates RIG-I signaling pathway
Aspect: biological process
Evidence codes: IBA biological aspect of ancestor; IEA electronic annotation; ISS sequence or structural similarity

Genes annotated directly (3):
- NLRX1 (NLR family member X1): involved in, IBA
- C1QBP (complement C1q binding protein): involved in, ISS; IEA
- GPATCH3 (G-patch domain containing 3): involved in, IEA; IBA

Genes annotated directly: involved in, IEA (5):
- DHX58 (DExH-box helicase 58)
- RNF125 (ring finger protein 125)
- SEC14L1 (SEC14 like lipid binding 1)
- NPLOC4 (NPL4 homolog, ubiquitin recognition factor)
- UFD1 (ubiquitin recognition factor in ER associated degradation 1)
